Organism: Homo sapiens
Source: Harmonizome dataset TISSUES Text-mining Tissue Protein Expression Evidence Scores
Set type: tissue
Association: protein-tissue associations from automated text-mining of biomedical literature
Measurement: association by text-mining

Genes (207):
FGF2 FN1 TGFB1 DCXR PDGFB HBA1 HBA2 VEGFA MMP1 FGF7 MMP3 LAMA3 CCN2 MMP2 CD68 COL1A2 TNC MMP9 EDA F8 TNF CD34 RDH11 PCNA MMP13
ALB TIMP1 IGF1 DLX2 IL1B PTGS2 PID1 PLG MMP8 PLAU FGF1 VWF IL6 TGFB2 COL3A1 GLB1 CCL2 CD44 ACP3 SPP1 FTSJ3 NT5M DCN GJB6 SMAD2
PTGS1 ALPG BGN ALPL BAG6 ALPP CCN1 TGFB3 SMUG1 SOD2 TAC1 FMOD CSF2 KRT14 COL9A1 CMA1 COX6B1 TIMP2 VEGFC MMP14 SLC25A16 COMP MDS2 CDH11 SMAD3
CAT OGFR IL1A TRIM71 FGFR1OP2 SEBOX SDC2 YJU2B COL1A1 MPO CXCL8 BMP2 MLPH TSPO CCN6 FANCB SNTG1 LOX CALCA PIK3R1 LAMB3 SRF SMAD7 SMAD9 THBS1
ARAP2 INS RIMS2 MMP7 CCN5 FBLN5 KDR ITGAV CRP CCN3 NGF CNN3 EDN1 MMP10 COL18A1 PDGFA CTSG CCL13 FBRS COL7A1 POU6F2 CCN4 KRT10 SDC4 NPL
TGFBR2 FST SIL1 SLC35G5 HBG1 SDC1 L1CAM TP53 IL10 RNASEH2A DNTT SP7 TIMP3 USP4 CD4 ETS1 IBSP BGLAP FLT4 ITGA2 SETD1A TNFRSF11B GJA1 MCOLN1 PDLIM7
AKR1B1 LYZ CLNK CXCL1 CTSD THBS2 EFNB2 S100A7 ITGAM FGFR1 CTSS IDS IFNGR2 FGFR2 CLEC3B LGALS2 ATP12A ATP4A MAPKAPK2 VCL PEX2 CALR TEAD4 IVD ILK
KRT16 BAX HIF1A SFRP2 SLC2A1 KNG1 THBS3 CXCL10 PDCL2 ELANE PDGFRB CTHRC1 AKT1 HOXD3 FGF10 CSN1S1 A1BG HSPG2 CXCR1 UBA52 THY1 DGKZ CYFIP2 GH1 WDFY2
ADAM33 PDXK FERMT1 GPX5 FAP GPX4 ARPP21

Set: granulation tissue
Highly vascularized tissue that replaces the initial fibrin clot in a wound. Vascularization is by ingrowth of capillary endothelium from the surrounding vasculature. The tissue is also rich in fibroblasts (that will eventually produce the fibrous tissue) and leucocytes. (BRENDA Tissue and Enzyme Source Ontology, BTO_0003257)
